Germ Cell Defect (MPATH:87)
Mus musculus, Enrichr library KOMP2 Mouse Phenotypes 2022

Set type: genes associated with a phenotype
Resource: https://www.mousephenotype.org/

Genes (13):
Aimp1, Ccnb1ip1, Cyrib, Dnah2, Katnal2, Lbr, Lrrc56, Pcm1, Myo6, Ptp4a2, Vps13b, Wdr62, Zcwpw1
